Organism: Homo sapiens
Source: Enrichr library lncHUB lncRNA Co-Expression
Set type: genes whose expression correlates most with the named gene across public RNA-seq samples
Resource: https://amp.pharm.mssm.edu/lnchub/

Genes (100):
- CAPN15 (calpain 15)
- MARS2 (methionyl-tRNA synthetase 2, mitochondrial)
- HASPIN (histone H3 associated protein kinase)
- CARMIL1 (capping protein regulator and myosin 1 linker 1)
- VIL1 (villin 1)
- NUP160 (nucleoporin 160)
- LRPPRC (leucine rich pentatricopeptide repeat containing)
- TNFRSF10A (TNF receptor superfamily member 10a)
- LY75-CD302 (LY75-CD302 readthrough)
- B3GALNT2 (beta-1,3-N-acetylgalactosaminyltransferase 2)
- MYH14 (myosin heavy chain 14)
- FBXL14 (F-box and leucine rich repeat protein 14)
- MED14 (mediator complex subunit 14)
- PTBP1 (polypyrimidine tract binding protein 1)
- INCENP (inner centromere protein)
- RAB19 (RAB19, member RAS oncogene family)
- STIL (STIL centriolar assembly protein)
- ASXL2 (ASXL transcriptional regulator 2)
- HNF4A (hepatocyte nuclear factor 4 alpha)
- MUC13 (mucin 13, cell surface associated)
- FOXO3B (forkhead box O3B)
- FAT1 (FAT atypical cadherin 1)
- INAVA (innate immunity activator)
- TMEM45B (transmembrane protein 45B)
- SLC30A6 (solute carrier family 30 member 6)
- EML4 (EMAP like 4)
- FAM120A (family with sequence similarity 120 member A)
- PRKAR2A (protein kinase cAMP-dependent type II regulatory subunit alpha)
- ITPR3 (inositol 1,4,5-trisphosphate receptor type 3)
- CASP10 (caspase 10)
- HCFC1 (host cell factor C1)
- SLC67A2 (solute carrier family 67 member 2)
- CNNM4 (cyclin and CBS domain divalent metal cation transport mediator 4)
- RELL1 (RELT like 1)
- NUP98 (nucleoporin 98 and 96 precursor)
- CEMIP2 (cell migration inducing hyaluronidase 2)
- ANAPC1 (anaphase promoting complex subunit 1)
- TRAPPC10 (trafficking protein particle complex subunit 10)
- KIF20B (kinesin family member 20B)
- MGAM2 (maltase-glucoamylase 2 (putative))
- HNF4G (hepatocyte nuclear factor 4 gamma)
- SGPP2 (sphingosine-1-phosphate phosphatase 2)
- MST1R (macrophage stimulating 1 receptor)
- ZC3HAV1L (ZC3HAV1 like)
- NUP153 (nucleoporin 153)
- MYO5B (myosin VB)
- MFHAS1 (multifunctional ROCO family signaling regulator 1)
- HELZ2 (helicase with zinc finger 2)
- CCDC18 (coiled-coil domain containing 18)
- SEL1L3 (SEL1L family member 3)
- LMTK2 (lemur tail kinase 2)
- DSG2 (desmoglein 2)
- GCN1 (GCN1 activator of EIF2AK4)
- TOR4A (torsin family 4 member A)
- LNX2 (ligand of numb-protein X 2)
- POF1B (POF1B actin binding protein)
- SEC24A (SEC24 homolog A, COPII component)
- CSNK2A3 (casein kinase 2 alpha 3)
- PTPRK (protein tyrosine phosphatase receptor type K)
- MCU (mitochondrial calcium uniporter)
- DDX21 (DExD-box helicase 21)
- PATL1 (PAT1 homolog 1, processing body mRNA decay factor)
- URB2 (URB2 ribosome biogenesis homolog)
- GPR35 (G protein-coupled receptor 35)
- UBE3C (ubiquitin protein ligase E3C)
- TMPPE (transmembrane protein with metallophosphoesterase domain)
- CNOT1 (CCR4-NOT transcription complex subunit 1)
- MKI67 (marker of proliferation Ki-67)
- NRARP (NOTCH regulated ankyrin repeat protein)
- GNL3L (G protein nucleolar 3 like)
- TOP1 (DNA topoisomerase I)
- TMEM131 (transmembrane protein 131)
- ENTPD7 (ectonucleoside triphosphate diphosphohydrolase 7)
- TMED7-TICAM2 (TMED7-TICAM2 readthrough)
- WDR43 (WD repeat domain 43)
- ROCK2 (Rho associated coiled-coil containing protein kinase 2)
- PARP4 (poly(ADP-ribose) polymerase family member 4)
- ASCC3 (activating signal cointegrator 1 complex subunit 3)
- UGGT1 (UDP-glucose glycoprotein glucosyltransferase 1)
- ATP10B (ATPase phospholipid transporting 10B (putative))
- PLS1 (plastin 1)
- KLF3 (KLF transcription factor 3)
- B3GNT3 (UDP-GlcNAc:betaGal beta-1,3-N-acetylglucosaminyltransferase 3)
- FBXL18 (F-box and leucine rich repeat protein 18)
- PKP2 (plakophilin 2)
- FAM120A2P (family with sequence similarity 120A2, pseudogene)
- SRPK1 (SRSF protein kinase 1)
- TCF20 (transcription factor 20)
- LRP5 (LDL receptor related protein 5)
- IGF2R (insulin like growth factor 2 receptor)
- RNASEH1 (ribonuclease H1)
- CAD (carbamoyl-phosphate synthetase 2, aspartate transcarbamylase, and dihydroorotase)
- MFSD11 (major facilitator superfamily domain containing 11)
- POMK (protein O-mannose kinase)
- POLR1A (RNA polymerase I subunit A)
- CYP2S1 (cytochrome P450 family 2 subfamily S member 1)
- ZFP91-CNTF (ZFP91-CNTF readthrough (NMD candidate))
- TNFRSF11A (TNF receptor superfamily member 11a)
- RPS6KA3 (ribosomal protein S6 kinase A3)
- E2F8 (E2F transcription factor 8)

Gene list: EML4-AS1
